Gene set: ATP2A3
Species: Homo sapiens
Database: Harmonizome dataset Pathway Commons Protein-Protein Interactions
Description: ATPase, Ca++ transporting, ubiquitous. This gene encodes one of the SERCA Ca(2+)-ATPases, which are intracellular pumps located in the sarcoplasmic or endoplasmic reticula of muscle cells. This enzyme catalyzes the hydrolysis of ATP coupled with the translocation of calcium from the cytosol to the sarcoplasmic reticulum lumen, and is involved in calcium sequestration associated with muscular excitation and contraction. Alternative splicing results in multiple transcript variants encoding different isoforms. [provided by RefSeq, Jul 2008] (NCBI Entrez Gene Database, 489)
Link: http://www.ncbi.nlm.nih.gov/gene/489
Set type: interacting protein
Association: protein-protein associations from low-throughput or high-throughput protein-protein interaction data
Measurement: association by data aggregation

Genes (696):
RRP12, AHNAK, NGLY1, CTPS2, UQCRC2, PSMD13, GCFC2, PPP2CA, ALDH1L2, CSDE1, ITM2B, TPI1, RBM34, HBA2, DOCK8, MESD, ATP5PO, AP2B1, POLR2A, SERPINB8, ITGA2, ATP1A2, ESYT2, SUGT1, CHAF1B,
BASP1, KDELR2, RPS6KA2, RPS2, PAICS, EEF2, XPO1, IKBKB, PHIP, DYNC1I2, PLOD1, CYFIP2, SFXN1, KARS1, PSMD7, BAG6, HSPA5, PDCD11, ACTN1, PABPC1, GCN1, IPO8, CYC1, PABPC3, BDH1,
PHB2, PPIA, STAG1, HCLS1, NOTCH2, HNRNPR, TXNDC5, UBA1, ATAD2, NUP133, DKC1, BAZ1B, DCTN2, SQOR, IPO5, COPG1, DDX20, CEBPZ, PRKAG1, REPS1, CCT2, RBM14, MSH2, ITGB2, GNAO1,
UBC, CHI3L1, RPS6KA3, HACD3, COPB2, ZMPSTE24, SART3, XPO7, CALU, CLINT1, PSMD3, NCK1, WRAP73, TNPO2, PDHA1, TFRC, KCTD12, TMOD3, TARS1, GNA13, DHX15, SUN1, EPCAM, PSMD6, COPG2,
ATG2B, ESYT1, LARS1, SMN2, VDAC3, TPM1, ARHGEF7, AIMP1, GNA12, POLR2B, S100A10, DNAJB2, PPT1, TACSTD2, SCCPDH, CCT7, NUP153, PRKCD, TRBC1, KRT18, ATP5F1C, USP15, AKAP8, PDIA3, IKBKG,
SERPINH1, VIM, UBR5, PRPF6, ZMYM2, VARS1, DNAJC9, IKZF1, GNAS, DHX9, PKM, UTP18, HNRNPM, SMC4, DNAJC10, CAD, MYO1E, UQCRC1, AGPAT5, MDH2, PSMD14, WRNIP1, TCP1, NDUFA10, HDAC11,
HSPB1, LRRC8C, AHSG, PPP2CB, HADHB, HSPH1, MTA2, GFPT2, PRMT5, TRBV12-3, GFPT1, CCT5, LPCAT2, CLIC1, MUC2, TRAP1, SLC25A42, CCT3, RTN4, GART, MAPK1, BCLAF1, DDX27, PRKACB, SHMT2,
ACADVL, WDR33, UTP6, TTF2, EIF3F, POLD1, BZW2, STAT3, PLS3, CAPN2, CFTR, QARS, ATP6V1A, PRDX5, PDIA6, CDC37, GARS1, LRPPRC, IDH2, EBNA1BP2, PPIB, SLC39A7, TUBAL3, PHB1, TPM4,
GNB2, SON, MOGS, PNN, ATP2A2, APEH, THEM6, NUCLEOLIN, DNM1, UTP4, ATL3, PRMT1, EEF1G, RPS6KA1, ERRFI1, MAIP1, CCT4, AP1B1, DDX39B, SLC25A1, GRK3, IPO7, ITGAL, ATG7, CAMK2D,
DYNC1LI2, SLC25A13, CLPB, BCAP31, OS9, SLC25A24, SDHA, SDF2, DNTTIP2, MCM2, CPT1A, NOMO1, TRIP13, ZFR, GNAI2, NCKAP1L, SLC7A5, TMEM33, PRDX3, ANXA2, NIBAN1, HLA-A, IPO9, CYRIB, TFIP11,
CCT6A, CAT, ALAD, GNAT3, HSP90AB4P, TUBB8, ATP6V1B2, CTTN, KDM1A, XAB2, KIF5B, SCFD2, PABPC4, SNW1, RBM28, BRF2, NRDC, CYRIA, GNAI3, IL1RAPL1, FDFT1, ERO1A, YWHAG, AP1M1, MSH6,
SNX9, NOP56, SCYL1, CUL4A, ELMO2, ACSL3, ERGIC2, PPA2, AHCY, DNAJA2, EIF4A1, RAB5IF, GNB1, DLD, P4HB, NONO, TUFM, IARS1, TMPO, SORL1, YBX2, DHCR7, SEH1L, IGF2BP3, ARHGEF2,
ACTN3, ANXA1, SF3A1, ABCD1, RCN2, MYO1F, ARF1, AGPS, SFN, VAPB, CDK2, CLGN, DNAJB11, DDOST, LMAN2, WDR77, HSP90AA4P, GNB4, TMEM38B, ATAD3C, CAP1, IKBIP, NOTCH3, RNPEP, M6PR,
NUP93, HSP90AB2P, ANXA5, CD59, MYH9, HNRNPH1, AIFM1, APMAP, NOTCH1, FAR1, AKAP8L, YWHAB, ATP6V1H, LDLR, YWHAQ, EIF3B, HEATR3, PPP1CB, EIF3D, STXBP2, ACIN1, PSMD2, ADK, OTULINL, UTP14A,
DNAJB6, TRIM28, PSMC5, SEC23B, TCF3, RARS1, SRPRA, CALR, KIF5A, S100A16, YWHAZ, ACTG2, NOTCH4, IK, SURF4, TUBB3, PES1, COPA, NCAPG, EIF3H, WDR36, ATAD1, PKDREJ, EFTUD2, MS4A5,
ACTN2, FAF2, S100A11, ITGB1, KIF5C, RAB11A, MYL6, HNRNPH2, EGFR, GEMIN2, SSR4, ATP4A, PPP6R1, GNB3, LDHB, CSE1L, VCP, ACLY, GAPDH, H3C2, VPS35, ZWILCH, LGALS4, CS, GNA11,
PCNA, ALDOA, UBA7, DNM1L, PPAN, HK1, PSMC3, LANCL1, TNPO1, RAB7A, RAB14, COLGALT1, SYNE2, SEC63, SLC25A12, COPE, PPIF, DHCR24, XRCC6, HSP90AA1, ALDH18A1, MUC13, CTPS1, PPP2R2A, TUBB4A,
FASN, PGK1, GALK1, LCP1, CYFIP1, ARF4, THRAP3, DARS1, RBBP4, ERLIN1, UBASH3B, DICER1, SMC1A, SDF2L1, PLAA, TIMM50, SEL1L, BAG2, PFKL, RHOC, XRCC4, RBM22, ZNF326, NUP85, TMED10,
SLC1A5, GRB2, SGPL1, XPOT, PGAM1, GEMIN4, CARD9, KTN1, KLC1, HSP90B1, AARS1, TECR, SLIRP, SFXN3, ACOT8, LPCAT1, HADHA, PTK2B, ATP5F1B, PDIA4, HSP90AA2P, CAND1, PPP1CA, ATXN10, SVIL,
PCBP2, PFN1, AFG3L2, MGST1, BMI1, ERGIC3, MLF2, IDH1, NCSTN, NDUFS1, HSD17B12, ETV5, YLPM1, HARS1, PKP2, RBM12B-AS1, HHIP, PAXBP1, MDN1, SF3B2, CUL4B, CFL1, ERLIN2, EIF4A2, ERP29,
VDAC2, ATP1A1, KPNB1, MCM6, PRR4, DPYSL2, FH, STIP1, PSMC4, DNM3, YBX3, NUP98, CARS1, NACA, GRPEL1, CD44, PRKACA, FUBP1, SUN2, PRKDC, PLS1, GSTP1, PTPN1, WASHC5, CLTC,
S100A14, FSCN1, ILKAP, RAB2A, ANXA3, CTNND1, PPP1CC, CNOT10, PML, ATP2B2, HUWE1, TAGLN2, BSG, EIF5A, DNAJA1, SEC61A1, SMC3, ATP2B4, KHSRP, TIMM21, S100A2, TPP1, TNFAIP2, ERLEC1, RB1,
ACBD3, SSR1, ACTG1, SLC3A2, EPS8, RPLP0, RAB2B, CALM1, PCBP1, ATP2A1, VDAC1, ACTN4, CYCS, CNOT11, PSMD1, H1-10, GLS, CDH1, KRT7, RCN1, MCM4, XRCC5, LRRFIP2, IMMT, MCCC2,
SYNCRIP, MYDGF, NOP2, CAPZA1, DLST, OPLAH, EXOC5, ATAD3A, ATF2, HSP90AB1, NEK9, TUBB, SLC25A3, GNAL, ITGB4, ATP1A4, PPP2R1A, NSF, PLIN3, PSMD11, HM13, FLOT2, PPP6R3, AP3B1, PFKP,
HAT1, CPSF6, CSTF3, CANX, BABAM2, KIR3DL2, LDHA, HSPE1, SMARCB1, RUNX1, PGRMC1, FKBP8, RIF1, COXFA4, DNAJA3, CTNNB1, SCAMP3, TIMM9, PSMC6, MYCBP2, COPB1, CLTA, MARCKS, TMX1, HEATR1,
PDCD6IP, ENO1, SPTBN4, RRM1, SRRM2, OGDHL, CNOT3, PDHB, HSPA9, UBE3C, EEF1D, IRS1, XPO4, CKAP4, RNF5, DDB1, SLC2A1, GRK2, PLEKHA6, EIF4G3, WDR74, UGGT1, OAT, RNH1, PHGDH,
ARHGAP4, HNRNPD, DNAJB8, TUBB1, ALDH2, CHI3L2, TTC27, KIR3DL1, KRT8, HJURP, ATP2B3, ADNP, BUB3, SH3BP1, OBI1, RCOR2, CTSD, GMPS, CEP170, PLD2, RPN1, SH3BGRL2, IMPDH2, HSPD1, ATP1A3,
LMAN1, CORO7, PSMD12, CCT8, EIF4G1, OLA1, CLN6, ERBB2, MARS1, PRKCSH, TPM3, NME2P1, GLUD2, VAPA, DNM2, ATP2B1, DAB2, DES, GANAB, SEC16A, OGDH
